# fetal akinesia deformation sequence syndrome 2

Organism: Xenopus tropicalis
Source: Alliance of Genome Resources disease annotations
Evidence codes: IEA electronic annotation

A fetal akinesia deformation sequence that has material basis in homozygous or compound heterozygous mutation in the RAPSN gene on chromosome 11p11.2.

Associated genes (1):
- rapsn (receptor associated protein of the synapse): implicated via orthology, IEA based on RAPSN (Hsa)

Identifier: DOID:0111378
Synonyms: FADS2; fetal akinesia deformation sequence 2
Parent terms: is a autosomal recessive disease; is a fetal akinesia deformation sequence syndrome
